IFNA4 (Homo sapiens): relations recorded in curated interaction databases

IFNA4 interacts with ALAD (BioGRID) [PMID 33961781]; ALDOA (IntAct/BioGRID) [PMID 25416956]; ALOX12B (BioGRID) [PMID 33961781]; ALOXE3 (BioGRID) [PMID 33961781]; ANXA8 (BioGRID) [PMID 33961781]; AZGP1 (BioGRID) [PMID 33961781]; CASP14 (BioGRID) [PMID 33961781]; CDSN (BioGRID) [PMID 33961781]; CPA4 (BioGRID) [PMID 33961781]; CPM (BioGRID) [PMID 33961781]; CST6 (BioGRID) [PMID 33961781]; CTSH (BioGRID) [PMID 33961781]; CTSV (BioGRID) [PMID 33961781]; FOXH1 (IntAct) [PMID 33179750]; GSDMA (BioGRID) [PMID 33961781]; HAL (BioGRID) [PMID 33961781]; IFNA1 (IntAct/BioGRID) [PMID 28514442, 33961781]; IFNA13 (IntAct/BioGRID) [PMID 28514442, 33961781]; IFNA2 (IntAct/BioGRID) [PMID 28514442, 33961781]; IFNA21 (IntAct/BioGRID) [PMID 28514442, 33961781]; IFNA5 (IntAct/BioGRID) [PMID 26186194, 28514442, 33961781]; IFNA7 (IntAct/BioGRID) [PMID 28514442, 33961781]; IFNA8 (IntAct/BioGRID) [PMID 28514442, 33961781]; IRX4 (IntAct) [PMID 33179750]; IRX6 (IntAct) [PMID 33179750].
IFNA4 interacts with ISG15 (IntAct/BioGRID) [PMID 28514442, 33961781]; ISL1 (IntAct) [PMID 33179750]; ISL2 (IntAct) [PMID 33179750]; KLK7 (BioGRID) [PMID 33961781]; KPRP (BioGRID) [PMID 33961781]; LGALS7 (BioGRID) [PMID 33961781]; LGALS7B (BioGRID) [PMID 33961781]; MAFF (IntAct) [PMID 33179750]; MAFG (IntAct) [PMID 33179750]; MYF6 (IntAct) [PMID 33179750]; POF1B (BioGRID) [PMID 33961781]; POU2F2 (IntAct) [PMID 33179750]; POU3F1 (IntAct) [PMID 33179750]; PPP2R5A (BioGRID) [PMID 33961781]; PSAPL1 (BioGRID) [PMID 33961781]; RECK (IntAct/BioGRID) [PMID 28514442, 33961781]; RNASE7 (BioGRID) [PMID 33961781]; SALL3 (IntAct) [PMID 33179750]; SDR9C7 (BioGRID) [PMID 33961781]; SERPINA12 (BioGRID) [PMID 33961781]; SERPINB7 (BioGRID) [PMID 33961781]; SERPINB8 (BioGRID) [PMID 33961781]; SMAD4 (IntAct) [PMID 33179750]; TCF4 (IntAct) [PMID 33179750]; TCF7L1 (IntAct) [PMID 33179750].
IFNA4 interacts with TGM1 (BioGRID) [PMID 33961781]; TGM3 (BioGRID) [PMID 33961781]; TNNI3 (IntAct/BioGRID) [PMID 28514442, 33961781]; TRIM29 (BioGRID) [PMID 33961781]; TTLL9 (BioGRID) [PMID 33961781].
IFNA4 is in a complex with IFNAR1 (IntAct) [PMID 12040185, 14681455, 15561601, 23046138, 30936491]; IFNAR2 (IntAct) [PMID 12040185, 14681455, 15561601, 23046138, 30936491]; JAK1 (IntAct) [PMID 12040185, 14681455, 15561601, 23046138, 30936491]; TYK2 (IntAct) [PMID 12040185, 14681455, 15561601, 23046138, 30936491].